MP:0000334 decreased granulocyte number
Mus musculus, Enrichr library MGI Mammalian Phenotype 2017

Set type: genes associated with a phenotype

Genes (27):
- Alg13 (asparagine-linked glycosylation 13)
- Cebpa (CCAAT/enhancer binding protein alpha)
- Cebpe (CCAAT/enhancer binding protein epsilon)
- Cerk (ceramide kinase)
- Clk1 (CDC-like kinase 1)
- Cnn2 (calponin 2)
- Csf3r (colony stimulating factor 3 receptor)
- E2f4 (E2F transcription factor 4)
- Fasl (Fas ligand)
- Fhit (fragile histidine triad gene)
- Hells (helicase, lymphoid specific)
- Hmgn5 (high-mobility group nucleosome binding domain 5)
- Ifitm1 (interferon induced transmembrane protein 1)
- Ikzf1 (IKAROS family zinc finger 1)
- Il21r (interleukin 21 receptor)
- Lgals3 (lectin, galactose binding, soluble 3)
- Lmo2 (LIM domain only 2)
- Ly6a (lymphocyte antigen 6 family member A)
- Mdm2 (MDM2 proto-oncogene)
- Msi2 (musashi RNA-binding protein 2)
- Plscr1 (phospholipid scramblase 1)
- Pml (promyelocytic leukemia)
- Prkdc (protein kinase, DNA activated, catalytic polypeptide)
- Rab17 (RAB17, member RAS oncogene family)
- Sin3b (transcriptional regulator, SIN3B (yeast))
- Spi1 (Spi-1 proto-oncogene)
- Vamp3 (vesicle-associated membrane protein 3)
